Organism: Macaca mulatta
Source: Gene Ontology annotations
Aspect: biological process
Evidence codes: IEA electronic annotation

Genes annotated directly (1):
- ROCK1 (Rho associated coiled-coil containing protein kinase 1): involved in, IEA

Further genes annotated to more specific terms (2):
- PPP3CA (protein phosphatase 3 catalytic subunit alpha)
- PRKCA (protein kinase C alpha)

GO term: regulation of angiotensin-activated signaling pathway
Any process that modulates the frequency, rate or extent of the angiotensin-activated signaling pathway.
Identifier: GO:0110061
Parent terms: is a regulation of G protein-coupled receptor signaling pathway
Regulates: regulates angiotensin-activated signaling pathway
Child terms with annotated genes: negative regulation of angiotensin-activated signaling pathway (1); positive regulation of angiotensin-activated signaling pathway (1)
